Disease: spastic ataxia 5
Species: Saccharomyces cerevisiae S288C
Database: Alliance of Genome Resources disease annotations
Description: A spastic ataxia that is characterized by early onset of cerebellar ataxia, spasticity, oculomotor apraxia, dystonia and myoclonic epilepsy, has material basis in homozygous mutation in the AFG3L2 gene on chromosome 18p11.
Identifier: DOID:0050944
Synonyms: early-onset spastic ataxia-myoclonic epilepsy-neuropathy syndrome; spastic ataxia 5, autosomal recessive; SPAX5
Parent terms: is a autosomal recessive disease; is a spastic ataxia
Evidence codes: IEA electronic annotation

Associated genes (2):
- YTA12 (m-AAA protease subunit YTA12): implicated via orthology, IEA based on AFG3L2 (Hsa)
- AFG3 (AAA family ATPase AFG3): implicated via orthology, IEA based on AFG3L2 (Hsa)
